smooth endoplasmic reticulum membrane
Homo sapiens, Gene Ontology annotations

The lipid bilayer surrounding the smooth endoplasmic reticulum.

Identifier: GO:0030868
Synonyms: SER membrane; smooth ER membrane
Parent terms: is a endoplasmic reticulum membrane; is a bounding membrane of organelle; part of smooth endoplasmic reticulum
Aspect: cellular component
Evidence codes: IBA biological aspect of ancestor; IDA direct assay; IEA electronic annotation; ISS sequence or structural similarity; NAS non-traceable author statement

Genes annotated directly (10):
- SVIP (small VCP interacting protein): located in, ISS; IEA
- HSD3B2 (hydroxy-delta-5-steroid dehydrogenase, 3 beta- and steroid delta-isomerase 2): located in, ISS
- FTCD (formimidoyltransferase cyclodeaminase): located in, IDA (part of hepatocyte) PMID:14697341
- SLCO1B3-SLCO1B7 (SLCO1B3-SLCO1B7 readthrough): located in, IEA
- STX17 (syntaxin 17): located in, ISS; IEA
- HSD3B1 (hydroxy-delta-5-steroid dehydrogenase, 3 beta- and steroid delta-isomerase 1): located in, ISS
- AQP8 (aquaporin 8): located in, ISS; IEA
- PGRMC1 (progesterone receptor membrane component 1): located in, NAS PMID:28396637; IEA
- TTYH1 (tweety family member 1): is active in, IBA | located in, IEA
- NAPEPLD (N-acyl phosphatidylethanolamine phospholipase D): is active in, IEA
